Organism: Caenorhabditis elegans
Source: Gene Ontology annotations
Aspect: molecular function
Evidence codes: IBA biological aspect of ancestor; IDA direct assay; IEA electronic annotation

Genes annotated directly (5):
- C08G9.2 (uncharacterized protein): enables, IEA
- elt-2 (Transcription factor elt-2): enables, IDA (has input prmt-1) PMID:29361115
- gfi-2 (ANK_REP_REGION domain-containing protein): enables, IBA
- gfrp-1 (GTP cyclohydrolase 1 feedback regulatory protein): enables, IBA
- mel-11 (cGMP-dependent protein kinase interacting domain-containing protein): enables, IBA

Further genes annotated to more specific terms (96):
agr-1, B0222.5, bli-5, C02F12.5, C07H6.2, C10G8.2, C10G8.3, C34F6.1, C39B5.5, C49H3.16, C54D10.10, cdc-48.3, cki-1, cpg-23, cpi-1, cpi-2, cri-2, crim-1, csp-3, E01G6.1, egg-4, ensa-1, F13D2.1, F22E12.1, F29G6.1,
F30H5.3, F32D8.7, F37A4.2, F46H5.2, F47E1.2, F47E1.4, F53B1.8, F54E2.2, F55C10.5, inx-19, K02G10.5, K09E9.4, K10D3.4, K10H10.7, K11D12.11, K11D12.13, K11D12.6, K11D12.7, K12G11.6, kal-1, kin-2, kin-29, lem-4, lev-9, mec-1,
mec-9, mig-6, mlt-11, nsy-4, oaz-1, piit-1, plc-1, R12A1.3, rcan-1, rei-1, rei-2, sbt-1, spon-1, srp-1, srp-2, srp-3, srp-6, srp-7, srp-8, sut-6, szy-2, T21D12.12, T21D12.7, T22F7.3, T23G7.3,
T27E4.5, T28C12.6, tag-196, tag-290, tep-1, timp-1, uri-1, W05B2.2, wee-1.3, Y39E4B.6, Y43F8B.3, Y49G5A.1, Y55F3BR.2, Y57E12AR.1, Y70G10A.3, ZC504.1, ZC84.1, ZC84.6, ZK287.4, ZK813.6, ZK945.8

GO term: enzyme inhibitor activity
A molecular function regulator that reduces a catalytic activity.
Identifier: GO:0004857
Parent terms: is a enzyme regulator activity; is a molecular function inhibitor activity
Child terms with annotated genes: GTPase inhibitor activity (1); ornithine decarboxylase inhibitor activity (1); telomerase inhibitor activity (1); kinase inhibitor activity (13); phosphatase inhibitor activity (10); peptidase inhibitor activity (70); histone deacetylase inhibitor activity (1)
